Organism: Homo sapiens
Source: ChEA3 tissue library, upper GI
Content: genes co-expressed with the factor in samples of this tissue

Co-expressed genes (300):
CNN2P9, KRT8P15, MAGEE2, NPFF, AADACL3, RP11-674I16.2, RP11-747H12.5, AC079834.1, TLK2P1, RP1-96H9.5, KIRREL2, GGT8P, MADCAM1, AKR1E2, RP11-692N5.2, RPL23P11, RPSAP14, ST13P10, CLUHP3, GAPDHP72, RNF4, RPL32P33, RP5-1118D24.2, RHOQP1, ZKSCAN8P1,
RPS27P20, RP11-331F4.4, RP11-347H15.5, RP11-56H16.1, ELOCP3, AC090960.1, RPL7P49, CCNQ, IMMP1LP1, IZUMO2, CTD-2194F4.2, CXADRP3, RPL35AP19, RPL23AP96, HAPLN4, RPL5P17, CDH12P2, MUSK, UBE2F-SCLY, ACTG1P14, H3P36, HERC5, MORF4, RP3-406A7.3, THAP5,
TTBK1, RPL5P29, KLHL12, SDR16C6P, RP11-95P9.1, RAD51AP2, CH17-125A10.1, RP3-486D24.1, GPAT2, NKX2-3, CNPPD1, AC097713.5, CDC42EP5, AIRE, SMARCE1P6, PTGES3L-AARSD1, RTN4RL2, ZNF655, MTCO3P13, PRKAR1B, METTL27, CNDP2, BLOC1S5, RP11-536C10.1, GPX7,
RP11-324J13.1, USP29, UBE2V2, RPS17P2, ZNF554, RP11-43P5.1, ADRA2C, GET3, ANP32BP1, MTMR14, RPS20P35, MTND1P8, CELA3B, AC007325.1, AC007283.4, RP11-57C19.2, PLAAT4, GDE1, NPAT, SAMD4B, RPL23P10, ZNF304, RPH3AL, ZNF132, ITIH5,
IQSEC2, TRIM26, TIRAP, RPL5P6, RPL21P131, RP11-474D14.2, RP11-254B13.4, MDGA2, UQCRBP1, FRG1, RP11-248J23.5, TSSC4, VPS41, KLHL31, RPS27P15, UTP14A, MLYCD, TAS2R4, DECR1, RP11-318C24.1, RAB15, DNAAF8, RPL21P123, VMA22, GTF2IP7,
SLC25A3, AZIN2, CREB3, MRPS27, CTNNA3, FRAT1, AC087650.1, HSF2BP, SPIN1, HIC1, NT5E, NKIRAS2, KCNMB3, CTD-2550O8.7, JAZF1, RP11-20O24.4, PRR3, RMDN3, TMEM101, SOBP, BCAS3, C19orf18, ALG12, RPL36P16, CLUL1,
UBAC2, CX3CL1, RALGDS, PID1, AKIRIN1, PARP8, RAB23, WDR45B, CD8A, GPR3, RFTN1P1, AKT2, RPP25L, ELOBP2, TNK1, AC009060.2, SMIM11, RPS27AP2, GPER1, RAB28, TEAD3, TM9SF1, ZNF461, SERBP1, SAP130,
DNM2, MARCHF5, SNRPB2, RPL24P4, AC093166.1, CFL1P1, P3H3, MRGPRX3, CLNS1A, EIF2B2, VPS37D, SLC39A10, POM121L7P, ERCC6L, DSCR8, TMPRSS12, ATF4P4, RP11-766F14.2, LOXHD1, GPR161, GOLGA6L5P, PRRT1, COPZ2, ZNF473, CLIC6,
LPAR2, RPL5P24, RP11-449H3.1, RP11-244J10.1, MTA1, ACER3, RNF138, SUMO3, AHSA1, CALB1, NPTXR, GRM6, NCAN, NEXMIF, GMCL1, ERCC5, RP11-415K20.1, RPL35P2, RPL7P7, TRIM34, POLB, TMEM42, BET1L, FAM114A1, SCFD1,
AC009362.2, RNF13, BCKDK, POLR2C, HSPB1P2, TRMT11, FAM163A, PIANP, GAPDHP2, SDCBPP2, RP11-328J14.2, HOXC10, CSGALNACT2, GAPDHP64, ZNF609, RPL34P23, RPL5P9, SNAPC3, RMDN1, RP11-136C24.3, C3P1, AC023491.2, TOPORS, RP11-482L11.1, BRS3,
ZNF180, SLX9, HDX, GIMAP2, LRRN4CL, RP6-159A1.2, ARMCX5, AFG1L, ZDHHC18, HMGB1P31, NOA1, ZNF281, G6PC2, FAM43B, ULK1, GAL3ST1, RP11-364B14.3, MLLT1, RP11-159H22.1, ANKRD26P3, FOXK2, SOSTDC1, SLC46A1, DDX49, PXMP4,
AFM, TSEN15, SLC10A4, RP11-366L18.1, PIK3IP1, RPL21P2, POLR2H, COMMD3, PTGER4, ZNF696, TPT1P1, MOCS3, SHOC1, STT3B, CATSPERQ, TDP2, GTF2H2B, C6orf120, ARFRP1, CEP112, CASKIN2, SAXO5, TUBG1P, VASN, HSD17B1

Transcription factor: ZNF689 (zinc finger protein 689)
